GO term: otic vesicle formation
Species: Gallus gallus
Database: Gene Ontology annotations
Description: The process resulting in the transition of the otic placode into the otic vesicle, a transient embryonic structure formed during development of the vertebrate inner ear.
Identifier: GO:0030916
Synonyms: otocyst biosynthesis; otocyst formation
Parent terms: is a epithelial tube formation; part of otic vesicle morphogenesis
Child terms with annotated genes: otic placode formation (1)
Aspect: biological process
Evidence codes: IEA electronic annotation

Genes annotated directly (1):
- TCAP (titin-cap): involved in, IEA

Further genes annotated to more specific terms (1):
- PROX1 (prospero homeobox 1)
